microRNA set: GO0008585 female gonad development
Species: Mus musculus
Database: miEAA, miRWalk GO mature

microRNAs (10):
mmu-miR-219a-5p, mmu-miR-30e-5p, mmu-miR-9-5p, mmu-miR-362-5p, mmu-miR-124-3p, mmu-miR-503-5p, mmu-miR-7b-5p, mmu-miR-223-3p, mmu-miR-181a-5p, mmu-miR-340-5p
